Ospemifene
Homo sapiens, DSigDB

Evidence: approved drug, PubChem bioassay activity

Targets (2):
- ESR2 (estrogen receptor 2)
- ESR1 (estrogen receptor 1)
